Organism: Mus musculus
Source: miEAA, GO Annotations indirect mature

microRNAs (5):
mmu-miR-3072-3p mmu-miR-7b-5p mmu-miR-301b-3p mmu-miR-34b-5p mmu-miR-425-5p

microRNA set: Edg-2 lysophosphatidic acid receptor binding (GO:0031755)
